Disease: nuclear type mitochondrial complex I deficiency 11
Species: Drosophila melanogaster
Database: Alliance of Genome Resources disease annotations
Description: A nuclear type mitochondrial complex I deficiency that has material basis in homozygous or compound heterozygous mutation in the NDUFAF1 gene on chromosome 15q15.1.
Identifier: DOID:0112089
Synonyms: MC1DN11; NDUFAF1-related condition
Parent terms: is a autosomal recessive disease; is a nuclear type mitochondrial complex I deficiency
Evidence codes: IEA electronic annotation

Associated genes (1):
- CIA30 (Complex I intermediate-associated protein, 30 kDa): implicated via orthology, IEA based on NDUFAF1 (Hsa)
